efl-1 (E2F/DP family winged-helix DNA-binding domain-containing protein)
Caenorhabditis elegans, TFLink, small- and large-scale evidence

Targets (2975):
aagr-3, aak-2, aakb-2, aakg-1, aakg-5, aars-1, aars-2, aat-3, abce-1, abcf-1, abcf-2, abcf-3, abhd-11.2, abhd-12, abhd-14, abhd-5.2, abi-1, abl-1, abtm-1, abu-13, acaa-2, acbp-6, acdh-13, acdh-3, acdh-9,
acin-1, acl-1, acl-2, acl-6, acl-8, acly-2, aco-1, aco-2, acs-1, acs-12, acs-13, acs-16, acs-19, acs-2, acs-21, acs-4, act-1, act-2, act-3, act-4, acy-1, acy-3, ada-2, adah-1, adal-1,
adk-1, adm-2, adm-4, adpr-1, adr-1, affl-2, afmd-2, agef-1, agl-1, ags-3, agt-2, aha-1, ahcy-1, ahsa-1, ain-1, ain-2, aip-1, aipl-1, air-1, air-2, ajm-1, aka-1, akap-17A, akir-1, akt-2,
aldo-1, aldo-2, alfa-1, alg-2, alg-5, algn-10, algn-13, algn-14, algn-5, algn-6, algn-8, alh-1, alh-6, alh-9, allo-1, aly-2, aly-3, ama-1, aman-2, amph-1, amx-1, amx-3, anat-1, anc-1, angl-1,
ani-1, ani-2, ani-3, anmt-1, anoh-2, ant-1.1, apa-2, apb-1, apc-11, apc-2, apd-3, apg-1, apm-3, app-1, aps-1, aps-2, aps-3, aptf-2, aqp-10, aqp-11, aqp-12, aqp-9, ard-1, arf-1, arf-5,
arf-6, ari-1.1, ari-1.4, arid-1, arl-8, arle-14, arp-1, arp-11, arrd-18, arrd-19, arv-1, arx-2, arx-3, arx-5, arx-6, arx-7, asb-2, asd-1, asd-2, asg-1, asg-2, ash-2, aspm-1, atad-3, atf-4,
atf-6, atfs-1, atg-16.1, atg-16.2, atg-18, atg-3, atg-4.1, atg-9, atg9, atgp-1, athp-1, atl-1, atm-1, atp-1, atp-2, atp-3, atp-4, atp-5, attf-2, attf-3, attf-5, attf-6, atx-2, ave-1, baf-1,
bag-1, bath-25, bath-36, bath-38, bath-39, bath-40, bath-41, bath-42, bath-43, bath-5, bbs-1, bcat-1, bckd-1A, bcl-7, bcs-1, ben-1, best-13, bet-2, bir-1, bir-2, bli-4, bli-6, blos-4, bmk-1, bmy-1,
bpl-1, bra-1, bra-2, brc-1, brd-1, bre-1, bre-4, bre-5, bris-1, btb-14, btb-20, btb-4, btb-7, btb-9, btbd-10, btf-1, bub-1, bub-3, bud-31, byn-1, C51G7.1, C51G7.5, cacn-1, cah-1, calf-1,
calm-1, calu-1, calu-2, cap-1, cap-2, capg-1, capg-2, car-1, cars-1, cas-1, cas-2, cash-1, cav-1, cav-2, cbd-1, cbp-1, ccar-1, ccch-1, ccch-3, cccp-1, ccdc-47, ccf-1, cchl-1, ccm-3, ccnk-1,
ccr-4, cct-1, cct-2, cct-3, cct-4, cct-5, cct-6, cct-7, cct-8, ccz-1, cdc-14, cdc-25.1, cdc-25.2, cdc-25.3, cdc-37, cdc-42, cdc-48.1, cdc-48.2, cdc-6, cdc-7, cdc-73, cdd-2, cdf-1, cdgs-1, cdh-4,
cdk-1, cdk-11.1, cdk-11.2, cdk-12, cdk-2, cdk-5, cdk-7, cdk-8, cdk-9, cdkr-3, cdl-1, cdr-4, cdr-6, cdt-1, cdt-2, cebp-1, cebp-2, cec-10, cec-3, cec-4, cec-5, ceclc-5, ced-10, ced-2, ced-5,
ced-7, cee-1, ceh-100, ceh-20, ceh-38, ceh-39, ceh-49, ceh-62, ceh-74, ceh-83, ceh-88, ceh-89, ceh-92, ceh-93, ceh-99, cel-1, cep-1, cept-2, cerk-1, cest-5.1, cey-2, cey-3, cey-4, cfap-36, cfim-1,
cfim-2, cgh-1, chaf-1, chaf-2, chat-1, chc-1, chch-3, chd-1, chd-7, chil-24, chin-1, chk-1, chk-2, chmp-7, chn-1, chp-1, chs-1, chst-1, chtl-1, chup-1, cic-1, cids-1, cids-2, cin-4, cisd-3.1,
cisd-3.2, cit-1.1, cit-1.2, cJTB-like, ckb-1, ckb-4, cki-2, cku-80, clec-104, clec-115, clec-126, clec-169, clec-196, clec-53, clec-57, clec-71, clec-87, clec-88, clec-91, clh-3, clh-5, clic-1, clip-1, clp-2, clp-4,
clpf-1, clpp-1, clr-1, cls-2, cls-3, clsp-1, clu-1, cmk-1, cmt-1, cnb-1, cnep-1, cnk-1, cnt-1, cnx-1, coa-3, coa-4, coa-5, cogc-2, cogc-4, cogc-6, cogc-8, coh-1, coh-3, coh-4, col-101,
col-111, col-151, col-157, col-185, col-2, col-38, col-63, col-71, col-72, col-8, com-1, copa-1, copb-2, copd-1, cope-1, copg-1, copz-1, coq-1, coq-5, cor-1, cosa-1, cox-10, cox-11, cox-14, cox-15,
cox-16, cox-4, cox-5A, cox-5B, cox-6A, cox-6B, cox-6C, cox-7C, cpar-1, cpb-1, cpd-1, cpf-1, cpf-2, cpg-1, cpg-2, cpg-3, cpg-4, cpg-8, cpi-2, cpn-3, cpna-3, cpsf-1, cpsf-2, cpsf-4, cpt-2,
cpz-1, cpz-2, cra-1, crh-1, crh-2, cri-3, crld-1, crn-1, crn-4, crn-7, crt-1, csa-1, csb-1, csc-1, csn-1, csn-2, csn-3, csn-5, csr-1, ctc-3, ctf-4, ctf-8, ctl-3, ctns-1, ctr-9,
cts-1, cua-1, cuc-1, cul-1, cul-2, cul-3, cul-4, cup-14, cup-15, cup-2, cup-5, cus-2, cutl-12, cutl-23, cwc-15, cyb-1, cyb-2.1, cyb-2.2, cyb-3, cyc-1, cyc-2.1, cye-1, cyk-3, cyk-4, cyk-7,
cyl-1, cyld-1, cyn-1, cyn-10, cyn-11, cyn-12, cyn-15, cyn-3, cyn-4, cyn-5, cyn-7, cyn-8, cyp-13A2, cyp-14A4, cyp-25A4, cyp-31A2, cyp-31A3, cyp-31A5, cyp-33A1, cyp-33C2, cyp-33C4, cyp-33C5, cyp-33C6, cyp-33C7, cyp-33C8,
cyp-33C9, cyp-43A1, cysl-3, czw-1, daao-1, dad-1, daf-1, daf-10, daf-15, daf-16, daf-18, daf-2, daf-3, daf-31, daf-41, dagl-2, dao-5, dars-1, daz-1, dbt-1, dcaf-1, dcap-1, dcap-2, dcn-1, dcp-66,
dcr-1, dcs-1, ddb-1, ddi-1, ddo-2, ddp-1, ddx-15, ddx-17, ddx-19, ddx-23, denn-4, deps-1, dgtr-1, dhc-1, dhfr-1, dhhc-1, dhhc-10, dhhc-11, dhhc-14, dhhc-4, dhhc-7, dhhc-9, dhp-1, dhs-1, dhs-11,
dhs-13, dhs-17, dhs-2, dhs-25, dhs-3, dhs-8, did-2, dif-1, din-1, dip-2, dis-3, disl-2, dkf-2, dlat-1, dlat-2, dlc-1, dld-1, dli-1, dlk-1, dlst-1, dna-2, dnc-1, dnc-2, dnc-3, dnc-4,
dnj-1, dnj-10, dnj-11, dnj-12, dnj-13, dnj-14, dnj-15, dnj-16, dnj-19, dnj-20, dnj-22, dnj-23, dnj-25, dnj-26, dnj-27, dnj-28, dnj-29, dnj-5, dnj-7, dnj-8, dnj-9, dnpp-1, dnsn-1, dog-1, dohh-1,
dot-1.1, dpf-5, dpff-1, dph-2, dpl-1, dpm-3, dpy-22, dpy-23, dpy-26, dpy-27, dpy-30, drap-1, drh-1, drh-3, drp-1, drr-2, dsb-1, dsb-2, dscc-1, dsh-2, duo-1, duo-3, dus-2, dut-1, duxl-1,
dvc-1, dxbp-1, dyf-1, dyf-2, dyf-3, dyn-1, dys-1, eaf-1, ears-2, eas-1, eat-6, ech-1.2, ech-2, ech-4, ech-5, ech-6, ect-2, edc-4, eea-1, eef-1A.1, eef-1B.1, eef-1B.2, eef-1G, eef-2, eel-1,
efhd-1, efl-1, efr-3, eftu-2, egas-1, egg-1, egg-2, egg-3, egg-4, egg-5, egg-6, egl-21, egl-30, egl-4, egl-45, egli-1, ego-1, ego-2, egrh-2, ehbp-1, ehs-1, eif-1, eif-1.A, eif-2A, eif-2Bbeta,
eif-2Bdelta, eif-2Bepsilon, eif-2beta, eif-2Bgamma, eif-2D, eif-2gamma, eif-3.B, eif-3.C, eif-3.D, eif-3.E, eif-3.G, eif-3.H, eif-3.I, eif-3.J, eif-6, ekl-1, ekl-4, ekl-5, ekl-6, ekl-7, elb-1, elf-1, elks-1, elli-1, elpc-1,
elpc-2, elpc-4, emb-1, emb-27, emb-4, emb-5, emc-1, emc-2, emc-6, emr-1, enol-1, enpl-1, enri-1, ent-1, ent-5, ent-6, enu-3.1, enu-3.2, enu-3.3, enu-3.6, eor-1, eor-2, epc-1, epg-4, epg-5,
epg-6, epg-7, epg-8, epn-1, ept-1, era-1, erd-2.2, erfa-1, erfa-3, ergi-3, erh-1, eri-12, eri-3, eri-5, eri-6, eri-6/7, eri-7, erl-1, erm-1, ero-1, erp-44.1, ess-2, ethe-1, ets-6, evl-14,
evl-18, exc-5, exo-3, exoc-7, exoc-8, exos-2, exos-3, exos-4.1, exos-7, exos-8, exos-9, F45E12.5, fahd-1, fan-1, far-4, farl-11, fars-1, fars-2, fars-3, fat-3, fau-1, fbp-1, fbxa-10, fbxa-106, fbxa-108,
fbxa-11, fbxa-111, fbxa-115, fbxa-128, fbxa-13, fbxa-141, fbxa-145, fbxa-150, fbxa-153, fbxa-167, fbxa-215, fbxa-218, fbxa-24, fbxa-26, fbxa-3, fbxa-37, fbxa-39, fbxa-4, fbxa-63, fbxa-64, fbxa-65, fbxa-66, fbxa-67, fbxa-76, fbxa-77,
fbxa-90, fbxb-58, fbxb-69, fbxb-85, fbxb-88, fbxb-97, fbxc-14, fbxc-19, fbxc-23, fbxc-33, fbxc-39, fbxc-44, fbxc-50, fbxc-54, fcd-2, fce-2, fcho-1, fem-1, fem-2, fem-3, fib-1, fic-1, figl-1, fil-1, fip-1,
fipp-1, fipr-17, fitm-2, fkb-1, fkb-2, fkb-6, fkb-7, FKBP-2, fkh-7, flap-1, flcn-1, fld-1, fli-1, flp-23, fmo-5, fncm-1, fnta-1, fntb-1, fog-1, folt-1, frg-1, frl-1, frm-1, frm-10, frpr-14,
ftn-1, ftt-2, fubl-1, fubl-2, fubl-3, fum-1, fust-1, fzo-1, fzy-1, gad-1, gap-3, gars-1, gasr-8, gbas-1, gbb-2, gcc-1, gck-1, gck-2, gcl-1, gcn-1, gcn-2, gcna-1, gcp-2.1, gcsh-2, gcy-28,
gcy-33, gcy-35, gdh-1, gei-14, gei-4, gei-6, gei-8, gen-1, gex-2, gex-3, gfat-1, gfat-2, gfi-3, gfl-1, gfm-1, ggtb-1, gid-8, git-1, gkow-1, gla-3, glb-1, glb-14, gld-2, gld-3, glh-2,
glh-4, glit-1, gln-5, gln-6, glo-4, glp-1, glp-4, glr-6, glrx-10, glrx-3, gly-12, gly-13, gly-5, gly-7, gly-9, gmeb-1, gmn-1, gmps-1, gna-1, gob-1, golg-2, gon-14, gon-4, gop-1, got-2.2,
gpa-1, gpa-7, gpa-9, gpaa-1, gpap-1, gpb-2, gpc-2, gpd-1, gpd-4, gpdh-2, gpi-1, gpr-1, gpr-2, gpx-5, gras-1, grk-1, grld-1, grp-1, gsa-1, gskl-2, gsp-2, gsr-1, gss-1, gst-24, gst-27,
gst-30, gst-33, gst-43, gst-44, gst-7, gsy-1, gtbp-1, gtf-2E2, gtf-2H3, gtsf-1, gut-2, gyf-1, gyg-2, hach-1, haf-1, haf-2, haf-3, haf-6, haf-7, hal-2, ham-3, hars-1, hasp-1, hat-1, hcf-1,
hcp-1, hcp-2, hcp-3, hcp-4, hcp-6, hda-1, hda-11, hda-6, hecd-1, hecw-1, hel-1, herc-1, hex-3, hgap-1, hgap-2, hgo-1, hgrs-1, hif-1, hil-2, hil-3, hil-4, hil-7, him-1, him-10, him-14,
him-17, him-19, him-3, him-6, hinf-1, hint-3, hip-1, hira-1, his-1, his-2, his-24, his-3, his-35, his-4, his-41, his-48, his-72, his-74, hlh-1, hlh-11, hlh-30, hmg-1.1, hmg-1.2, hmg-11, hmg-12,
hmg-20, hmg-3, hmg-4, hmg-6, hmgr-1, hmgs-1, hop-1, hphd-1, hpo-10, hpo-11, hpo-12, hpo-18, hpo-29, hpo-32, hpo-35, hpo-40, hpo-8, hpo-9, hpr-17, hpr-9, hrde-4, hrpa-1, hrpf-1, hrpf-2, hrpk-1,
hrpl-1, hrpr-1, hrpu-1, hrpu-2, hsb-1, hsd-2, hsp-1, hsp-110, hsp-16.2, hsp-16.41, hsp-3, hsp-4, hsp-6, hsp-60, hsp-70, hsp-90, hsr-9, hst-1, hst-2, hst-6, htz-1, hum-2, hus-1, hut-1, hxk-1,
hxk-2, hxk-3, hyl-2, hyls-1, iars-1, icap-1, icd-1, icd-2, icl-1, icln-1, icp-1, ida-1, idh-1, idh-2, idha-1, idhb-1, idhg-2, ifbp-1, ife-2, ife-3, ife-5, ifet-1, iff-1, iff-2, iffb-1,
ifg-1, ift-139, ift-43, ift-81, ify-1, ikke-1, ilcr-2, ile-1, ile-2, ilkp-1, ima-1, ima-2, ima-3, imb-1, imb-2, imb-3, immp-1, immt-1, immt-2, imp-1, imp-2, imp-3, impt-1, inf-1, ing-3,
inos-1, ins-36, ins-39, inso-1, ints-1, ints-11, ints-2, ints-3, ints-4, ints-5, ints-6, ints-8, ints-9, inx-13, inx-14, inx-22, inx-7, ipgm-1, ipla-1, ipla-2, ipla-6, ipla-7, ippk-1, ire-1, irg-2,
iscu-1, islo-1, isp-1, istr-1, isw-1, isy-1, itsn-1, ivd-1, ivns-1, ivph-3, jhdm-1, jmjc-1, jmjd-1.2, jmjd-4, jtr-1, jun-1, kars-1, kbp-1, kbp-3, kbp-4, kbp-5, kbrl-1, kcc-2, kel-1, kel-3,
kgb-1, kin-1, kin-10, kin-14, kin-20, kin-29, kin-3, kin-32, kin-4, klc-1, kle-2, klp-11, klp-15, klp-16, klp-18, klp-19, klp-20, klp-7, knl-1, knl-2, knl-3, krr-1, kup-1, kvs-3, lact-3,
lact-9, larp-1, larp-5, lars-1, lbp-4, lbp-6, lbp-9, lcmt-1, ldh-1, ldp-1, lea-1, lec-1, lec-12, lec-4, lem-2, lem-3, lem-4, lep-2, let-391, let-418, let-49, let-504, let-607, let-630, let-711,
let-716, let-754, let-858, let-92, let-99, lev-9, lex-1, lgc-11, lgc-52, lgg-1, lgg-2, lgg-3, lgl-1, lid-1, lido-13, lido-4, lido-7, lido-9, lig-1, lig-4, lim-8, lin-12, lin-13, lin-15B, lin-23,
lin-25, lin-28, lin-29, lin-35, lin-36, lin-38, lin-40, lin-42, lin-44, lin-45, lin-46, lin-49, lin-5, lin-52, lin-53, lin-54, lin-59, lin-61, lin-66, lin-7, lin-9, lip-1, lipl-7, lir-2, lir-3,
lis-1, lit-1, lmd-1, lmd-2, lmd-3, lmn-1, lmp-1, lmtr-3, lmtr-5, lnp-1, lntl-1, lonp-1, lpd-2, lpd-3, lpd-5, lpd-6, lpd-7, lpd-9, lr, lrk-1, lron-10, lron-8, lsd-1, lsl-1, lsm-1,
lsm-3, lsm-4, lsm-5, lsm-6, lsm-7, lst-1, lst-4, lst-5, lst-6, lsy-12, lsy-13, lsy-2, lsy-22, lsy-27, ltah-1.1, ltd-1, maa-1, mab-20, mab-3, maco-1, madf-10, madf-11, madf-2, madf-6, madf-8,
madf-9, maea-1, mafr-1, mag-1, mage-1, magi-1, magu-1, mai-2, mak-2, malt-1, mam-2, manf-1, mans-1, mans-3, mans-4, maph-1.1, maph-1.2, maph-1.3, marb-1, marc-3, marc-6, mars-1, mask-1, mat-1, math-1,
math-33, mau-2, mbd-2, mbf-1, mbk-1, mboa-6, mboa-7, mbtr-1, mca-3, mccc-1, mcd-1, mce-1, mcm-10, mcm-2, mcm-3, mcm-4, mcm-5, mcm-6, mcm-7, mcp-1, mcrs-1, mct-5, mdf-1, mdf-2, mdh-1,
mdh-2, mdl-1, mdt-1.2, mdt-17, mdt-18, mdt-19, mdt-22, mdt-26, mdt-6, mdt-8, mec-6, mef-2, meg-1, meg-3, meg-4, mei-1, mei-2, mek-5, mekk-3, mel-26, mel-28, mel-32, mel-46, memb-1, memb-2,
memi-1, memi-2, memi-3, men-1, mep-1, mes-2, mes-4, mes-6, mesp-1, met-1, metl-1, metl-17, metl-2, metl-6, metl-9, metr-1, mett-10, mev-1, mex-1, mex-3, mex-5, mex-6, mfap-1, mff-2, mib-1,
mics-1, micu-1, mif-1, mif-3, mif-4, mig-21, mig-22, mig-38, mig-5, miro-1, mis-12, misc-1, mix-1, mlc-5, mlh-1, mlk-1, mma-1, mmcm-1, mml-1, mnat-1, mnk, mnk-1, moa-2, moag-4, mob-1,
mob-3, mob-4, moc-3, mocs-1, mog-1, mog-3, mog-4, mog-5, mogs-1, mom-1, mom-2, mom-4, moma-1, mop-25.3, mpdu-1, mppa-1, mppb-1, mppe-1, mpst-1, mpst-7, mpz-1, mpz-3, mpz-5, mrck-1, mre-11,
mrg-1, mrp-2, mrp-4, mrp-5, mrpl-1, mrpl-11, mrpl-12, mrpl-15, mrpl-16, mrpl-17, mrpl-18, mrpl-19, mrpl-2, mrpl-20, mrpl-23, mrpl-28, mrpl-32, mrpl-34, mrpl-35, mrpl-36, mrpl-37, mrpl-38, mrpl-39, mrpl-40, mrpl-44,
mrpl-45, mrpl-47, mrpl-49, mrpl-50, mrpl-51, mrpl-55, mrpl-9, mrps-10, mrps-12, mrps-15, mrps-16, mrps-17, mrps-18A, mrps-18B, mrps-18C, mrps-21, mrps-24, mrps-25, mrps-28, mrps-31, mrps-34, mrps-35, mrps-6, mrps-7, mrps-9,
mrrf-1, mrs-2, mrt-1, mrt-2, msh-2, msh-5, msra-1, mtch-1, mtcu-2, mtm-3, mtm-5, mtm-6, mtm-9, mtr-4, mtrr-1, mtss-1, mtx-1, mup-2, mus-101, mus-81, mut-15, mut-16, mut-7, mvb-12, mxl-2,
myrf-1, myrf-2, mys-1, mys-4, mzt-1, nap-1, nape-1, nape-2, nars-1, nas-10, nas-18, nas-6, nasp-1, nasp-2, natb-1, natc-1, nath-10, nbet-1, nbs-1, ncap-1, ncbp-1, ncbp-2, ncs-2, ndc-80, ndk-1,
nduf-2.2, nduf-6, nduf-7, nduf-9, ndx-4, ndx-6, ned-8, nefr-1, neg-1, nemp-1, nep-26, nex-2, nfi-1, nfx-1, nfya-1, nfyc-1, nhl-2, nhl-3, nhr-101, nhr-104, nhr-105, nhr-119, nhr-12, nhr-13, nhr-133,
nhr-134, nhr-142, nhr-154, nhr-156, nhr-180, nhr-182, nhr-184, nhr-190, nhr-228, nhr-237, nhr-249, nhr-255, nhr-256, nhr-3, nhr-34, nhr-35, nhr-47, nhr-48, nhr-49, nhr-50, nhr-56, nhr-57, nhr-58, nhr-65, nhr-66,
nhr-68, nhr-78, nhr-80, nhr-85, nhr-86, nhr-87, nhr-97, nhx-5, nhx-8, nifk-1, nipa-1, nipi-3, nit-1, nkat-3, nkb-1, nkcc-1, nlp-4, nmad-1, nmat-2, nmt-1, noca-1, nog-1, nol-10, nol-14, nol-16,
nol-56, nol-58, nol-6, nola-3, nono-1, nop-1, nos-2, nos-3, npp-1, npp-10, npp-11, npp-12, npp-13, npp-14, npp-15, npp-16, npp-18, npp-19, npp-2, npp-20, npp-21, npp-22, npp-23, npp-24, npp-25,
npp-3, npp-5, npp-6, npp-7, npp-8, npp-9, npr-23, npr-30, nprl-2, nprt-1, nra-1, nra-2, nra-4, nrd-1, nrde-2, nrde-3, nrde-4, nsf-1, nspc-17, nspf-1, nst-1, nstp-10, nstp-4, nstp-5, nstp-6,
nstp-8, nsun-1, nsun-4, nsun-5, ntl-11, ntl-2.1, ntl-2.2, ntl-4, nuaf-1, nubp-1, nucb-1, nud-1, num-1, nuo-1, nuo-2, nuo-3, nuo-6, nurf-1, nxf-1, nxt-1, nyn-1, nyn-2, oac-36, oaz-1, obr-4,
ocrl-1, odr-4, oef-1, oga-1, ogdh-2, ogt-1, old-1, oma-1, oma-2, ooc-3, ooc-5, orc-1, orc-3, orc-4, orc-5, osgl-1, ost-1, osta-3, ostb-1, ostd-1, ostf-4, otub-1, otub-2, otub-3, oxi-1,
oxy-5, paa-1, pab-1, pab-2, pabp-2, pafo-1, pak-2, pal-1, pals-22, pals-27, pan-1, panl-3, pap-1, paqr-1, paqr-2, par-1, par-2, par-3, par-5, parp-1, pars-1, pars-2, pas-1, pas-2, pas-3,
pas-4, pas-5, pas-6, pas-7, pash-1, pat-10, pat-4, pat-6, patr-1, pbrm-1, pbs-1, pbs-2, pbs-3, pbs-4, pbs-6, pbs-7, pcaf-1, pcbd-1, pcca-1, pccb-1, pcf-11, pch-2, pck-2, pcm-1, pcmd-1,
pcn-1, pcrg-1, pcs-1, pcyt-2.1, pde-12, pde-2, pde-4, pdhb-1, pdhk-2, pdi-2, pdi-3, pdi-6, pdp-1, pdr-1, pdxk-1, pdzd-8, pelo-1, pen-2, perm-1, perm-3, perm-5, pes-5, pes-9, pfd-1, pfd-3,
pfd-4, pfd-5, pfd-6, pfkb-1.1, pfn-1, pfs-2, pgam-5, pges-2, pghm-1, pgk-1, pgl-1, pgl-2, pgl-3, pgph-3, phb-1, phb-2, phf-10, phf-14, phf-15, phip-1, phm-2, pho-11, pid-2, pid-3, pid-5,
pie-1, pif-1, pifk-1B, pig-1, piga-1, pigb-1, pigm-1, pign-1, pigx-1, piit-1, pik-1, pinn-1, pir-1, pis-1, pisy-1, pix-1, pkc-3, pkd-2, pkg-2, plc-4, pld-1, plin-1, plk-1, plk-2, plk-3,
plp-1, plp-2, plrg-1, pmk-2, pmp-3, pms-2, pnn-1, pola-1, pole-1, pole-4, polh-1, polk-1, polq-1, pop-1, popl-7, pos-1, pot-1, pot-2, ppfr-1, ppfr-2, ppfr-4, ppgn-1, pph-4.1, pph-4.2, pph-5,
ppk-1, ppk-2, ppk-3, ppm-1.A, ppm-1.D, ppm-1.G, ppm-1.H, ppm-2, pptr-1, pptr-2, pqbp-1.1, pqn-20, pqn-21, pqn-27, pqn-39, pqn-41, pqn-42, pqn-51, pqn-53, pqn-59, pqn-68, pqn-70, pqn-71, pqn-80, pqn-87,
praf-3, prcc-1, prdh-1, prdx-2, pri-1, pri-2, prk-1, prmt-1, prmt-5, prmt-9, pro-1, prom-1, prp-17, prp-19, prp-21, prp-31, prp-4, prp-6, prp-8, prpf-4, prx-19, pry-1, psf-1, psf-2, psf-3,
psr-1, pst-2, pstk-1, ptc-1, ptp-1, ptp-2, ptp-3, ptps-1, ptr-2, ptrn-1, puf-11, puf-12, puf-3, puf-5, puf-6, puf-7, puf-9, pus-1, pvf-1, pygl-1, pyp-1, pyr-1, pzf-1, qars-1, rab-1,
rab-11.1, rab-18, rab-19, rab-3, rab-30, rab-39, rab-5, rab-7, rab-8, rabn-5, rack-1, rad-23, rad-50, rad-51, rad-54.L, rad-54.L2, rad-8, rae-1, ragc-1, ral-1, ran-1, ran-3, ran-4, ran-5, rbbp-5,
rbc-1, rbc-2, rbd-1, rbf-1, rbg-1, rbg-2, rbg-3, rbm-12, rbm-25, rbm-28, rbm-3.1, rbm-3.2, rbm-39, rbm-42, rbm-5, rbm-7, rbmx-2, rbpl-1, rbr-2, rbx-1, rbx-2, rcor-1, rcq-5, rde-1, rde-10,
rde-11, rde-12, rde-2, rde-3, rde-4, rde-8, rec-1, rec-8, rei-1, reps-1, rer-1, ret-1, rfc-1, rfc-2, rfc-3, rfc-4, rfl-1, rfp-1, rft-2, rga-1, rga-2, rga-3, rga-4, rga-8, rgef-1,
rgr-1, rgs-1, rgs-5, rha-1, rha-2, rheb-1, rib-2, ribo-1, ric-19, ric-3, ric-7, ric-8, rict-1, ril-1, ril-2, rilp-1, riok-1, riok-2, rmd-1, rmd-2, rme-1, rme-2, rme-4, rme-6, rme-8,
rmh-1, rmh-2, rnf-1, rnf-121, rnh-1.2, rnh-2, rnp-2, rnp-5, rnp-6, rnp-8, rnr-1, rnr-2, rocf-1, rod-1, rom-4, rom-5, romo-1, row-1, rpa-1, rpa-2, rpac-19, rpap-2, rpb-10, rpb-11, rpb-12,
rpb-2, rpb-3, rpb-4, rpb-5, rpb-6, rpb-7, rpb-8, rpc-1, rpi-2, rpia-1, rpl-10a, rpl-10L, rpl-11.1, rpl-11.2, rpl-12, rpl-13, rpl-14, rpl-15, rpl-17, rpl-18, rpl-18A, rpl-19, rpl-21, rpl-22, rpl-23,
rpl-23A.2, rpl-24, rpl-26, rpl-27, rpl-28, rpl-29, rpl-3, rpl-30, rpl-31, rpl-32, rpl-34, rpl-35, rpl-35A, rpl-36, rpl-36A, rpl-37A, rpl-38, rpl-39, rpl-4, rpl-41.2, rpl-5, rpl-6, rpl-7, rpl-7A, rpl-8,
rpl-9, rplp-0, rplp-2.2, rpn-1, rpn-11, rpn-12, rpn-13, rpn-2, rpn-3, rpn-5, rpn-6.1, rpn-6.2, rpn-7, rpn-8, rpn-9, rpoa-1, rpoa-12, rpoa-2, rps-10, rps-11, rps-12, rps-13, rps-14, rps-15, rps-15A,
rps-16, rps-17, rps-18, rps-19, rps-2, rps-20, rps-21, rps-23, rps-24, rps-25, rps-26, rps-27, rps-27A, rps-28, rps-29, rps-3, rps-3A, rps-4, rps-5, rps-6, rps-7, rps-8, rps-9, rpsa-1, rpt-1,
rpt-2, rpt-3, rpt-4, rpt-5, rpt-6, rrf-2, rrf-3, rrp-1, rrsr-1, rsa-1, rsa-2, rsd-2, rsd-3, rsf-1, rskd-1, rskn-1, rsl-24D1, rsp-1, rsp-2, rsp-3, rsp-5, rsp-6, rsp-7, rsp-8, rsr-1,
rsr-2, rsu-1, rsy-1, rtcb-1, rtfo-1, rund-1, ruvb-1, ruvb-2, sacm-1L, saeg-2, sam-4, sams-3, san-1, saps-1, sar-1, sars-1, sars-2, sart-3, sas-4, sas-5, sas-6, sas-7, sax-1, sax-2, sax-7,
sbt-1, scav-3, scc-1, scc-2, scc-3, scm-1, sco-1, scp-1, scpl-3, scpl-4, scyl-1, sdc-1, sdc-2, sdc-3, sdha-1, sdha-2, sdhb-1, sdhd-1, sds-22, sdz-1, sdz-35, sea-2, sec-11, sec-12, sec-15,
sec-16A.1, sec-16A.2, sec-22, sec-23, sec-24.1, sec-24.2, sec-3, sec-31, sec-5, sec-61.A, sec-61.B, sec-61.G, sec-8, seip-1, sek-3, sel-1, sel-10, sel-12, sel-2, sel-5, sel-9, seld-1, selt-1.1, sem-5, sep-1,
serp-1.1, serp-1.2, set-1, set-10, set-16, set-17, set-2, set-21, set-23, set-26, set-3, set-4, set-6, set-9, sftb-1, sftb-2, sftd-3, sfxn-1.2, sfxn-5, sgo-1, sgt-1, shc-1, shk-1, simr-1, sin-3,
sip-1, sir-2.1, sir-2.2, ska-1, ska-3, skih-2, skn-1, skpt-1, skr-1, skr-16, skr-17, skr-18, slc-25A32, slc-25A42, slc-25A46, slc-30A5, slc-30A9, slc-36.4, slc-46A, sld-2, slrp-1, sly-1, sma-10, sma-2, sma-6,
sma-9, smc-3, smc-4, smc-5, smc-6, smcl-1, smcr-8, smg-1, smg-2, smg-8, smg-9, smgl-1, smgl-2, smn-1, smo-1, smp-1, smr-1, sms-1, sms-2, sms-3, smu-1, smu-2, smz-1, sna-1, sna-2,
snap-1, snb-1, snf-10, snf-6, snfc-5, snpc-1.1, snpc-1.2, snpc-3.1, snpc-3.2, snpc-3.4, snpc-4, snpn-1, snr-1, snr-2, snr-3, snr-4, snr-5, snr-6, snr-7, snrp-27, snrp-40.1, snt-2, snt-4, snu-23, snu-66,
snx-1, snx-13, snx-3, sod-1, sod-2, sod-4, sop-2, sop-3, sor-3, sorf-1, spas-1, spat-1, spat-2, spat-3, spc-1, spcs-1, spcs-2, spd-1, spd-2, spd-5, spdl-1, spds-1, spe-39, spe-41, spe-44,
spe-46, spe-48, spe-6, spe-9, spg-7, spk-1, spn-4, spo-11, spr-1, spr-2, spr-4, spsb-1, spsb-2, spt-16, spt-5, sptf-3, sptl-3, sqd-1, sql-1, sqv-1, sqv-3, sqv-4, sqv-6, sqv-8, srbc-58,
src-1, srd-38, srd-4, srd-44, sre-18, sre-23, srf-3, srg-36, srh-16, srh-170, srh-2, srh-212, srh-269, srh-48, srh-76, srh-8, srh-89, sri-5, SRP54, srpa-68, srpa-72, srr-10, srsx-10, sru-48, srw-95,
srx-31, srz-42, srz-97, ssb-1, ssl-1, ssup-72, sta-1, stau-1, stc-1, stdh-1, sti-1, stip-1, stl-1, stn-1, str-12, str-138, str-141, str-193, str-225, str-253, strl-1, strm-1, stt-3, suca-1, such-1,
sucl-1, sucl-2, suco-1, suds-3, suf-1, sumv-1, sumv-2, sun-1, sup-1, sup-17, sup-35, sup-36, sup-46, sup-9, supr-1, sur-2, sut-1, sut-2, swah-1, swd-2.2, swp-1, sws-1, swsn-1, swsn-2.2, swsn-3,
swsn-4, swsn-6, swsn-9, swt-1, swt-4, swt-7, syd-2, syf-1, syf-2, sym-3, sym-4, symk-1, syp-1, syp-2, syp-3, syp-4, syp-5, syp-6, sys-1, syx-16, syx-5, szy-20, szy-4, taap-1, tac-1,
tads-1, taf-10, taf-11.1, taf-11.2, taf-11.3, taf-12, taf-3, taf-4, taf-5, taf-6.1, taf-6.2, taf-7.2, taf-8, taf-9, tag-115, tag-123, tag-124, tag-131, tag-151, tag-266, tag-267, tag-273, tag-280, tag-281, tag-294,
tag-30, tag-322, tag-325, tag-335, tag-340, tag-342, tag-353, tag-51, tag-52, tag-65, tag-72, tag-77, tam-1, tank-1, tap-1, tars-1, tasp-1, tat-3, tat-4, tax-6, tba-2, tbb-1, tbb-2, tbb-6, tbc-1,
tbc-11, tbc-14, tbc-18, tbc-20, tbc-3, tbca-1, tbcb-1, tbcc-1, tbcd-1, tbck-1, tbg-1, tbx-33, tbx-9, tcab-1, tceb-3, tcer-1, tctn-1, tdc-1, tdo-2, tdp-1, teg-1, teg-4, tent-5, tfg-1, tftc-1,
tgn-38, thoc-3, thoc-5, thoc-7, tiar-1, tiar-2, tim-1, timm-17B.1, timm-23, tin-13, tin-44, tin-9.1, tin-9.2, tipn-1, tir-1, tkt-1, tlf-1, tmbi-4, tmed-1, tmed-10, tmed-3, tmed-4, tmem-107, tmem-131, tns-1,
toc-1, toca-2, toe-1, toe-2, tofu-1, tofu-2, tofu-5, tofu-6, tofu-7, tol-1, tom-1, tomm-20, tomm-40, tomm-7, tomm-70, top-2, tos-1, tost-1, tpa-1, tpp-2, tra-1, tra-4, tram-1, trap-1, trap-2,
trap-3, trap-4, trcs-1, tre-1, tres-1, tric-1B.2, trm-1, trm-2A, trpp-10, trpp-11, trpp-5, trpp-6, trpp-9, trr-1, trxr-1, try-1, try-3, try-5, tsen-34, tsfm-1, tsn-1, tsp-21, ttb-1, ttc-37, ttc-4,
ttc-7, ttll-4, ttm-1, ttr-16, ttx-7, tub-2, tufm-1, tufm-2, tut-2, twf-2, twk-10, twk-13, twk-45, twk-5, txbp-3, txdc-9, txt-13, txt-14, txt-19, tyms-1, tyr-3, uaf-2, uba-1, uba-2, uba-5,
ubc-12, ubc-15, ubc-18, ubc-19, ubc-20, ubc-21, ubc-22, ubc-25, ubc-3, ubc-6, ubc-7, ubc-9, ubh-4, ubl-5, ubq-1, ubq-2, ubql-1, ubr-4, ubr-5, ubxn-1, ubxn-2, ubxn-3, ubxn-6, ucr-1, ucr-2.1,
ucr-2.2, uev-1, ufbp-1, ufc-1, ufd-1, ufd-2, ufd-3, ufm-1, uggt-1, ugt-1, ugt-12, ugt-20, ugt-26, ugt-28, ugt-61, ugt-64, ugtp-1, ulp-2, ulp-3, ulp-4, ulp-5, umps-1, unc-101, unc-103, unc-108,
unc-11, unc-112, unc-115, unc-116, unc-119, unc-132, unc-14, unc-16, unc-23, unc-26, unc-32, unc-33, unc-36, unc-40, unc-45, unc-50, unc-59, unc-60, unc-61, unc-69, unc-71, unc-73, unc-80, unc-85, unc-89,
unc-93, unc-94, ung-1, upb-1, upp-1, uri-1, urm-1, usip-1, uso-1, usp-14, usp-3, usp-39, usp-46, usp-48, usp-5, usp-50, utp-20, utx-1, uvs-1, vab-10, vab-19, vamp-7, vars-1, vbh-1, vdac-1,
vgln-1, vha-1, vha-10, vha-12, vha-13, vha-14, vha-15, vha-16, vha-17, vha-18, vha-19, vha-4, vha-8, vha-9, vhp-1, vig-1, viln-1, vnut-1, vpr-1, vps-15, vps-18, vps-2, vps-20, vps-24, vps-25,
vps-26, vps-28, vps-32.1, vps-33.1, vps-33.2, vps-35, vps-37, vps-39, vps-4, vps-45, vps-50, vps-51, vps-52, vps-60, vrk-1, vrp-1, wago-1, wago-4, wah-1, wapl-1, wdfy-2, wdfy-3, wdr-20, wdr-23, wdr-46,
wdr-48, wdr-5.1, wdr-5.2, wdr-5.3, wdr-60, wee-1.3, wht-3, wht-7, wip-1, wrb-1, wrm-1, wrt-3, wts-1, wve-1, wwp-1, xbp-1, xbx-6, xnd-1, xnp-1, xol-1, xpa-1, xpb-1, xpf-1, xpo-1, xpo-2,
xpo-3, xrep-4, xrn-2, Y54G9A.7, Y73E7A.6, Y74C10AM.1, yars-2, yif-1, ymel-1, zak-1, zen-4, zfp-1, zfp-2, zfp-3, zhit-1, zhit-3, zhp-1, zhp-2, zhp-3, zhp-4, zig-11, zig-7, zip-1, zip-2, zip-4,
zipt-1, zipt-11, zipt-2.4, zipt-7.2, zipt-9, znf-207, znf-598, znfx-1, zoo-1, ztf-15, ztf-17, ztf-18, ztf-23, ztf-25, ztf-28, ztf-3, ztf-6, ztf-7, ztf-9, zwl-1, zyg-1, zyg-11, zyg-12, zyg-8, zyg-9
